Cell type: Luminal epithelia, urethra female
Species: Homo sapiens
Database: Human Reference Atlas ASCT+B tables
Located in: epithelium of female prostatic urethra
Organ: urethra female
References: DOI: 10.1002/path.5751

Gene markers (3):
- KYNU (kynureninase)
- SCGB3A1 (secretoglobin family 3A member 1)
- PIGR (polymeric immunoglobulin receptor)
